regulation of carbohydrate metabolic process
Drosophila melanogaster, Gene Ontology annotations

Any process that modulates the frequency, rate or extent of the chemical reactions and pathways involving carbohydrates.

Identifier: GO:0006109
Synonyms: regulation of carbohydrate metabolism
Parent terms: is a regulation of primary metabolic process
Regulates: regulates carbohydrate metabolic process
Child terms with annotated genes: regulation of glucose metabolic process (18); regulation of polysaccharide metabolic process (21); regulation of carbohydrate biosynthetic process (13); regulation of carbohydrate catabolic process (25); negative regulation of carbohydrate metabolic process (5); positive regulation of carbohydrate metabolic process (19)
Aspect: biological process
Evidence codes: IGI genetic interaction; IMP mutant phenotype

Genes annotated directly (3):
- Adgf-A (Adenosine deaminase-related growth factor A): involved in, IMP PMID:20940317
- AdoR (Adenosine receptor): involved in, IGI with Adgf-A PMID:20940317
- Cbl (Cbl proto-oncogene): involved in, IMP PMID:22778134

Further genes annotated to more specific terms (34):
CG7551, Smox, sNPF, Rack1, put, Actbeta, Atg1, CG7766, Uch, Dg, sima, Akh, Pp1alpha-96A, Trim9, Pask, tn, Pp1-13C, Pp1-87B, Gbs-70E, PhKgamma, Lztr1, N, SNF4Agamma, Gbs-76A, Sik3,
Pdk, flw, Gnmt, AkhR, CG8475, Pfrx, CG7328, CG1640, Ilp2
